regulation of post-transcriptional gene silencing
Mus musculus, Gene Ontology annotations

Any process that modulates the frequency, rate or extent of the inactivation of gene expression by a posttranscriptional mechanism.

Identifier: GO:0060147
Synonyms: regulation of posttranscriptional gene silencing
Parent terms: is a regulation of gene expression
Regulates: regulates post-transcriptional gene silencing
Child terms with annotated genes: positive regulation of post-transcriptional gene silencing (13); negative regulation of post-transcriptional gene silencing (20); regulation of post-transcriptional gene silencing by regulatory ncRNA (36)
Aspect: biological process
Evidence codes: IEA electronic annotation

Genes annotated directly (1):
- Focad (focadhesin): involved in, IEA

Further genes annotated to more specific terms (36):
- Elobl (elongin B-like)
- Elob (elongin B)
- Lin28a (lin-28 homolog A)
- Tent2 (terminal nucleotidyltransferase 2)
- Mecp2 (methyl CpG binding protein 2)
- Mirlet7a-2 (microRNA let7a-2)
- Trub1 (TruB pseudouridine (psi) synthase family member 1)
- Mir361 (microRNA 361)
- Ago2 (argonaute RISC catalytic subunit 2)
- Zmpste24 (zinc metallopeptidase, STE24)
- Trim71 (tripartite motif-containing 71)
- Tial1 (Tia1 cytotoxic granule-associated RNA binding protein-like 1)
- Pum2 (pumilio RNA-binding family member 2)
- Pum1 (pumilio RNA-binding family member 1)
- Bmp4 (bone morphogenetic protein 4)
- Dnd1 (DND microRNA-mediated repression inhibitor 1)
- Mir154 (microRNA 154)
- Eloc (elongin C)
- Zc3h10 (zinc finger CCCH type containing 10)
- Lin28b (lin-28 homolog B)
- Zfp36 (zinc finger protein 36)
- Adar (adenosine deaminase, RNA-specific)
- Zswim8 (zinc finger SWIM-type containing 8)
- Dgcr8 (DGCR8, microprocessor complex subunit)
- Fxr1 (FMR1 autosomal homolog 1)
- Bcdin3d (BCDIN3 domain containing)
- Trp53 (transformation related protein 53)
- Fmr1 (fragile X messenger ribonucleoprotein 1)
- Ripk1 (receptor (TNFRSF)-interacting serine-threonine kinase 1)
- Tnrc6c (trinucleotide repeat containing 6c)
- Elavl1 (ELAV like RNA binding protein 1)
- Mael (maelstrom spermatogenic transposon silencer)
- Stat3 (signal transducer and activator of transcription 3)
- Tgfb1 (transforming growth factor, beta 1)
- Il6 (interleukin 6)
- Hnf1a (HNF1 homeobox A)
